L-selenocysteine biosynthetic process
Escherichia coli K-12, Gene Ontology annotations

The chemical reactions and pathways resulting in the formation of L-selenocysteine, an essential component of glutathione peroxidase and some other proteins.

Identifier: GO:0016260
Synonyms: selenocysteine anabolism; selenocysteine biosynthesis; selenocysteine formation; selenocysteine synthesis
Parent terms: is a amino acid biosynthetic process; is a modified amino acid biosynthetic process; is a proteinogenic amino acid biosynthetic process
Aspect: biological process
Evidence codes: IBA biological aspect of ancestor; IDA direct assay; IEA electronic annotation; IMP mutant phenotype

Genes annotated directly (3):
- selA (selenocysteine synthase): involved in, IMP PMID:2962989; IBA
- serS (serine--tRNA ligase): acts upstream of or within, IDA PMID:1939093 | involved in, IEA
- selD (selenide, water dikinase): acts upstream of or within, IMP PMID:2405383; IMP PMID:2962989 | involved in, IDA PMID:22081394; IEA; IBA
